Organism: Mus musculus
Source: RegNetwork

Targets (28):
Esr2, Esrrb, Esrrg, Hnf4a, Med1, Nr0b1, Nr0b2, Nr1d1, Nr1d2, Nr1h3, Nr1h4, Nr1i2, Nr1i3, Nr2c2ap, Nr2e1, Nr2f6, Nr4a1, Nr4a2, Nr5a1, Nr5a2, Ppard, Pparg, Rarg, Rorc, Rxra,
Rxrb, Thrb, Vdr

Regulator: Nrbf2 (nuclear receptor binding factor 2)
